Transcription factor: Rfx5 (regulatory factor X, 5 (influences HLA class II expression))
Species: Mus musculus
Database: TFLink, small-scale evidence

Targets (9):
- -: inferred by curator [TRRUST]; PMID 29087512, 11258423
- H2-Ea (histocompatibility 2, class II antigen E alpha): inferred by curator [TRRUST]; PMID 29087512, 11258423
- H2-Eb1 (histocompatibility 2, class II antigen E beta): inferred by curator [TRRUST]; PMID 29087512, 11258423
- H2-Oa (histocompatibility 2, O region alpha locus): inferred by curator [TRRUST]; PMID 29087512, 11258423; inferred by curator [TRRUST]; PMID 29087512, 11258423
- H2-Aa (histocompatibility 2, class II antigen A, alpha): inferred by curator [TRRUST]; PMID 29087512, 11258423; inferred by curator [TRRUST]; PMID 29087512, 11258423
- H2-Ab1 (histocompatibility 2, class II antigen A, beta 1): inferred by curator [TRRUST]; PMID 29087512, 11258423; inferred by curator [TRRUST]; PMID 29087512, 11258423
- H2-Ob (histocompatibility 2, O region beta locus): inferred by curator [TRRUST]; PMID 29087512, 11258423; inferred by curator [TRRUST]; PMID 29087512, 11258423
- H2-DMb1 (histocompatibility 2, class II, locus Mb1): inferred by curator [TRRUST]; PMID 29087512, 11258423
- H2-DMa (histocompatibility 2, class II, locus DMa): inferred by curator [TRRUST]; PMID 29087512, 11258423
